Gene set: enlarged esophagus
Species: Mus musculus (genes given as human orthologs)
Database: Harmonizome dataset MPO Gene-Phenotype Associations
Link: http://www.informatics.jax.org/searches/Phat.cgi?id=MP:0004545
Set type: phenotype
Association: gene-phenotype associations from phenotyping studies of knockout mice
Measurement: association by various assays depending on phenotype

Genes (9):
FZD4, CHUK, NOS1, DHRS7B, PDGFRA, SULF2, IP6K2, ADAM17, JAM3
